HOXB1 (homeobox B1)
Homo sapiens, ChEA3, GTEx co-expression library

Content: the 300 genes whose expression follows the factor's most closely across GTEx samples

Co-expressed genes (300):
TMEM40, S100A14, CRYBG2, S100A16, LY6D, NMU, MAB21L4, TPRXL, GRHL3, TMEM79, LYPD3, EPHA1, LAD1, RAB25, PTK6, LINC02178, RHOV, NCCRP1, HES2, SULT2B1, EVPL, SACK1H, ZNF185, TTC22, GRHL1,
SOX15, CYSRT1, RAET1E, TACSTD2, AQP3, C6orf132, PKP3, PPL, C19orf33, SFN, PLEKHN1, FZD10, IQANK1, RIPK4, EPS8L1, CNFN, GPR87, CCDC120, LINC00958, VSIG10L, TTLL12, GIPC1, CRABP2, TMEM184A, IL1RN,
DSG1-AS1, ZDHHC13, EVPLL, RNF222, TGM1, KLK10, GJB5, LINC02560, CALML3, ENDOU, GNA15, EDAR, RARG, CLIC3, SH3GL1, FABP5, TRIM16, PROM2, SLURP1, EPHA2, SMAGP, EPHX3, BARX2, GLTP, DSG3,
ALDH3B2, TPRG1, MAL2, SCEL, GID8, NECTIN1, S100A2, ZBTB7C, CLCA2, CRYBG1, KLK11, RAB38, PAX9, ABTB3, IVL, TMPRSS11F, CAPN1, CSTA, CARD14, SDC1, CD164L2, RNF225, RNF223, CDCP1, SACK1A,
KRT13, IGSF3, RHCG, FAM135A, N4BP3, PITX1, FTLP10, PGLYRP3, C15orf62, KLK8, SERPINB13, PLA2G3, RAET1L, PHLDB3, TRIM29, TBX6, NECTIN4, JUP, A2ML1, RHOD, PLD2, TMPRSS11GP, EIF6, RHBDL2, PRSS27,
GSTP1, USH1G, FGFBP1, REEP4, RCOR1, MALL, CAPNS2, KRT78, TMPRSS11BNL, EPIST, PYM1, GPR157, CERS3, DSC2, BNIPL, GJB2, GRB7, MIR205HG, RABGGTA, SPRR1A, ZDHHC5, SPINT1, MPZL2, TP53AIP1, VPS4B,
IPPK, DTX2, ARF6, ANXA1, GSDMC, PADI1, RAPGEFL1, KRT5, OTOP3, SEMA3F, MUC21, KLF5, ESPL1, C1orf116, TGM3, IRF6, SOWAHC, SACK1C, NIPAL1, NLRX1, TTC9, CAPN14, CRCT1, SCRIB, SPINK5,
KLK13, CRNN, IL18, CLTB, OVOL1, RAB10, SPRR3, STK24, RAB11A, ESRP1, SLC27A4, CIMAP2, MAL, PRRG4, RAET1G, CSTB, LYPD2, NIBAN2, IL20RB, DHRS1, CBLC, SERPINB2, DAPL1, FUT6, ESRP2,
SRD5A1, PGM2, RELCH, PHACTR4, RASSF10, KRT4, MPZL3, FBXW10B, RCC2, ZNF750, OR7E91P, LPAR5, TMEM134, PPP4R1, ZBTB5, ADH7, MAPK13, TECR, GBP6, RBBP8NL, GJB6, TMPRSS11E, ATG9B, SPRR1B, SLC61A1,
DUOXA1, CCDC137, USP6NL, TMPRSS11A, SERPINB5, EMP1, SACK1G, TXNDC17, LINC02487, HNRNPA1P33, DENND2C, TMOD3, DGKA, CWH43, TMPRSS11B, STAP2, CELSR1, UGT1A7, CRB3, ARL4D, DUSP7, KRT15, TXN, ECM1, PGLYRP4,
TMPRSS4, TMEM154, SDCBP2, KDF1, ALS2CL, FAM110C, EHF, PPP1R13L, SLC39A2, ARHGEF5, GJB3, MARK2, DEGS2, SPPL3, RGS12, IL36R, MROH6, SEMA4B, PRSS22, MEAK7, SH2D3A, BICD2, TP63, CYP4F29P, INAVA,
MREG, LINC02323, ZSWIM4, GGT6, FUT3, PPP2R2A, TMEM254, TMPRSS11D, ACOX3, RDH13, VAV3, GRHL2, PERP, IRX4, SGPL1, PLEKHM1, BAIAP2, SQLE, NAA20, GPR78, NUAK2, PARD6G, IL12A-AS1, SACK1B, RREB1
